Organism: Drosophila melanogaster
Source: FlyBase phenotype annotations (phenotypic class, or the anatomical structure affected)
Aspect: phenotypic class

Genes whose perturbation gives this phenotype (2):
- NimB5 (Nimrod B5): NimB5<SK1> (third instar larval stage) PMID:32009293
- ena (enabled): ena<GC5> (embryonic stage) PMID:33587326

Phenotype: decreased rate of cell adhesion
Phenotype that is a decrease in any kind of rate (e.g. speed, frequency) of cell adhesion (GO:0007155). 'cell adhesion' is defined as: 'The attachment of a cell, either to another cell or to an underlying substrate such as the extracellular matrix, via cell adhesion molecules.'
Identifier: FBcv:0007512
Synonyms: reduced rate of cell adhesion
Parent terms: is a abnormal cell adhesion
